# UDP-N-acetylgalactosamine biosynthetic process

Organism: Escherichia coli K-12
Source: Gene Ontology annotations
Aspect: biological process
Evidence codes: IEA electronic annotation

The chemical reactions and pathways resulting in the formation of UDP-N-acetylgalactosamine, a substance composed of N-acetylgalactosamine, a common structural unit of oligosaccharides, in glycosidic linkage with uridine diphosphate.

Genes annotated directly (1):
- murA (UDP-N-acetylglucosamine 1-carboxyvinyltransferase): involved in, IEA

Identifier: GO:0019277
Synonyms: UDP-N-acetylgalactosamine anabolism; UDP-N-acetylgalactosamine biosynthesis; UDP-N-acetylgalactosamine formation; UDP-N-acetylgalactosamine synthesis
Parent terms: is a nucleotide-sugar biosynthetic process; is a UDP-N-acetylgalactosamine metabolic process; is a amino sugar biosynthetic process
